Disease: microcephaly 24, primary, autosomal recessive
Species: Homo sapiens
Database: GenCC gene-disease validity submissions
Identifier: MONDO:0032583

Genes (1):
- NUP37 (nucleoporin 37): limited (autosomal recessive, PanelApp Australia) PMID:30179222; limited (autosomal recessive, LiferaOmics) PMID:30179222
